Organism: Danio rerio
Source: Gene Ontology annotations
Aspect: biological process
Evidence codes: IBA biological aspect of ancestor; IDA direct assay

Genes annotated directly (3):
- sfxn5b (sideroflexin 5b): involved in, IBA
- sfxn5a (sideroflexin 5a): involved in, IBA
- slc13a5a (solute carrier family 13 member 5a): acts upstream of or within, IDA PMID:25617245 | involved in, IBA

Further genes annotated to more specific terms (2):
slc25a1a slc25a1b

GO term: citrate transport
The directed movement of citrate, 2-hydroxy-1,2,3-propanetricarboxylate, into, out of or within a cell, or between cells, by means of some agent such as a transporter or pore.
Identifier: GO:0015746
Parent terms: is a tricarboxylic acid transport
Child terms with annotated genes: mitochondrial citrate transmembrane transport (2)
